Proliferating cell nuclear antigen (PCNA)
Therapeutic Target Database, clinical trial target

Gene: PCNA
Synonyms: Cyclin
Function: Induces a robust stimulatory effect on the 3'-5' exonuclease and 3'-phosphodiesterase, but not apurinic-apyrimidinic (AP) endonuclease, APEX2 activities. Has to be loaded onto DNA in order to be able to stimulate APEX2. Plays a key role in DNA damage response (DDR) by being conveniently positioned at the replication fork to coordinate DNA replication with DNA repair and DNA damage tolerance pathways. Acts as a loading platform to recruit DDR proteins that allow completion of DNA replication after DNA damage and promote postreplication repair: Monoubiquitinated PCNA leads to recruitment of translesion (TLS) polymerases, while 'Lys-63'-linked polyubiquitination of PCNA is involved in error-free pathway and employs recombination mechanisms to synthesize across the lesion. Auxiliary protein of DNA polymerase delta and is involved in the control of eukaryotic DNA replication by increasing the polymerase's processibility during elongation of the leading strand.

Drugs by highest clinical status
Phase 3: ATX-101 (immunomodulator)
Discontinued in Phase 1: ChelASE (inhibitor)
